Organism: Homo sapiens
Source: Harmonizome dataset HMDB Metabolites of Enzymes
Set type: metabolite
Association: protein-metabolite associations by manual literature curation
Measurement: association by literature curation

Genes (8):
- ATP2C1 (ATPase secretory pathway Ca2+ transporting 1)
- CYP2E1 (cytochrome P450 family 2 subfamily E member 1)
- ATP5F1D (ATP synthase F1 subunit delta)
- KCNMA1 (potassium calcium-activated channel subfamily M alpha 1)
- GRIA1 (glutamate ionotropic receptor AMPA type subunit 1)
- GABRA1 (gamma-aminobutyric acid type A receptor subunit alpha1)
- KCNA1 (potassium voltage-gated channel subfamily A member 1)
- GLRA1 (glycine receptor alpha 1)

Gene list: Enflurane
An ether in which the oxygen atom is connected to 2-chloro-1,1,2-trifluoroethyl and difluoromethyl groups. (Chemical Entities of Biological Interest Ontology, CHEBI_4792)
Link: http://www.hmdb.ca/metabolites/HMDB14373
